# Terbutryn

Organism: Homo sapiens
Source: DSigDB
Evidence: PubChem bioassay activity

Targets (3):
- PPARG (peroxisome proliferator activated receptor gamma)
- AHR (aryl hydrocarbon receptor): Potency 1.5153 uM
- NFE2L2 (NFE2 like bZIP transcription factor 2): Ratio Potency (uM) 60.3233 uM
